ethanol catabolic process
Sus scrofa, Gene Ontology annotations

The chemical reactions and pathways resulting in the breakdown of ethanol, CH3-CH2-OH, a colorless, water-miscible, flammable liquid produced by alcoholic fermentation.

Identifier: GO:0006068
Synonyms: ethanol breakdown; ethanol catabolism; ethanol degradation
Parent terms: is a ethanol metabolic process; is a primary alcohol catabolic process
Aspect: biological process
Evidence codes: IEA electronic annotation

Genes annotated directly: involved in, IEA (6):
ACSS2 ALDH1B1 ALDH2 SULT1B1 SULT1C4 SULT1E1
